Organism: Homo sapiens
Source: Probes & Drugs

Targets (19):
- PSMB7 (proteasome 20S subunit beta 7): cellular pActivity 5.29
- PSMB8 (proteasome 20S subunit beta 8): cellular pActivity 5.29
- PSMA2 (proteasome 20S subunit alpha 2): cellular pActivity 5.29
- PSMB5 (proteasome 20S subunit beta 5): cellular pActivity 5.29
- PSMB10 (proteasome 20S subunit beta 10): cellular pActivity 5.29
- PSMB9 (proteasome 20S subunit beta 9): cellular pActivity 5.29
- PSMA1 (proteasome 20S subunit alpha 1): cellular pActivity 5.29
- PSMB1 (proteasome 20S subunit beta 1): cellular pActivity 5.29
- PSMA5 (proteasome 20S subunit alpha 5): cellular pActivity 5.29
- PSMA8 (proteasome 20S subunit alpha 8): cellular pActivity 5.29
- PSMB6 (proteasome 20S subunit beta 6): cellular pActivity 5.29
- PSMA3 (proteasome 20S subunit alpha 3): cellular pActivity 5.29
- PSMB3 (proteasome 20S subunit beta 3): cellular pActivity 5.29
- PSMA6 (proteasome 20S subunit alpha 6): cellular pActivity 5.29
- PSMA4 (proteasome 20S subunit alpha 4): cellular pActivity 5.29
- PSMB2 (proteasome 20S subunit beta 2): cellular pActivity 5.29
- PSMB11 (proteasome subunit beta 11): cellular pActivity 5.29
- PSMA7 (proteasome 20S subunit alpha 7): cellular pActivity 5.29
- PSMB4 (proteasome 20S subunit beta 4): cellular pActivity 5.29

Compound: TCH-165
